Set: PIRARUBICIN
Species: Homo sapiens
Database: Harmonizome dataset DGIdb Drug Targets 2026
Link: https://dgidb.org/results?searchType=drug&searchTerms=PIRARUBICIN
Set type: drug
Association: protein-drug associations by data aggregation and curation
Measurement: association by data aggregation

Genes (9):
MYCN, ABCC1, KMT2A, GLS, HTT, FEN1, USP1, TP53, POLK
